Skin-cd4-positive, alpha-beta memory t cell
Homo sapiens, Harmonizome dataset Tabula Sapiens Gene-Cell Associations

cd4-positive, alpha-beta memory t cell from skin associated with CL_0000624 (Tabula Sapiens)

Set type: cell type
Association: gene-cell type associations by differential expression of gene across cell types
Measurement: gene expression by RNA-seq

Genes (100):
- BATF (basic leucine zipper ATF-like transcription factor)
- ZNF365 (zinc finger protein 365)
- RTKN2 (rhotekin 2)
- ITPRIPL1 (ITPRIP like 1)
- JAKMIP1 (janus kinase and microtubule interacting protein 1)
- STMN4 (stathmin 4)
- TESPA1 (thymocyte expressed, positive selection associated 1)
- GPR55 (G protein-coupled receptor 55)
- MFHAS1 (multifunctional ROCO family signaling regulator 1)
- SLAMF1 (signaling lymphocytic activation molecule family member 1)
- NEK10 (NIMA related kinase 10)
- CXCR6 (C-X-C motif chemokine receptor 6)
- PDCD1 (programmed cell death 1)
- ANKRD28 (ankyrin repeat domain 28)
- TIGIT (T cell immunoreceptor with Ig and ITIM domains)
- RNF19A (ring finger protein 19A, RBR E3 ubiquitin protein ligase)
- TG (thyroglobulin)
- SAP30 (Sin3A associated protein 30)
- TNFRSF18 (TNF receptor superfamily member 18)
- PBX4 (PBX homeobox 4)
- RORA (RAR related orphan receptor A)
- MYBL1 (MYB proto-oncogene like 1)
- BIRC3 (baculoviral IAP repeat containing 3)
- CNOT6L (CCR4-NOT transcription complex subunit 6 like)
- DUSP4 (dual specificity phosphatase 4)
- NCAPH (non-SMC condensin I complex subunit H)
- SYTL3 (synaptotagmin like 3)
- CLEC2D (C-type lectin domain family 2 member D)
- STK4 (serine/threonine kinase 4)
- VSTM2L (V-set and transmembrane domain containing 2 like)
- SARAF (store-operated calcium entry associated regulatory factor)
- CD96 (CD96 molecule)
- RHOH (ras homolog family member H)
- SMCHD1 (structural maintenance of chromosomes flexible hinge domain containing 1)
- PHTF2 (putative homeodomain transcription factor 2)
- SRGN (serglycin)
- LEPROTL1 (leptin receptor overlapping transcript like 1)
- IPCEF1 (interaction protein for cytohesin exchange factors 1)
- CD28 (CD28 molecule)
- SCRG1 (stimulator of chondrogenesis 1)
- HMGB2 (high mobility group box 2)
- MTFP1 (mitochondrial fission process 1)
- FYN (FYN proto-oncogene, Src family tyrosine kinase)
- CD7 (CD7 molecule)
- HERC5 (HECT and RLD domain containing E3 ubiquitin protein ligase 5)
- CLDND1 (claudin domain containing 1)
- SAMSN1 (SAM domain, SH3 domain and nuclear localization signals 1)
- SUPV3L1 (Suv3 like RNA helicase)
- PRDM1 (PR/SET domain 1)
- CDC42SE2 (CDC42 small effector 2)
- SPOCK2 (SPARC (osteonectin), cwcv and kazal like domains proteoglycan 2)
- CYTIP (cytohesin 1 interacting protein)
- ANKRD55 (ankyrin repeat domain 55)
- CREM (cAMP responsive element modulator)
- GCM1 (GCM transcription factor 1)
- CREBZF (CREB/ATF bZIP transcription factor)
- RUNX2 (RUNX family transcription factor 2)
- PIM2 (Pim-2 proto-oncogene, serine/threonine kinase)
- PKIA (cAMP-dependent protein kinase inhibitor alpha)
- NBAS (NBAS subunit of NRZ tethering complex)
- ITK (IL2 inducible T cell kinase)
- HPGD (15-hydroxyprostaglandin dehydrogenase)
- KIF5C (kinesin family member 5C)
- TTN (titin)
- CD6 (CD6 molecule)
- PRPS2 (phosphoribosyl pyrophosphate synthetase 2)
- NR3C1 (nuclear receptor subfamily 3 group C member 1)
- IL7R (interleukin 7 receptor)
- ZFP36L2 (ZFP36 like 2 zinc finger CCCH-type)
- TSPYL2 (TSPY like 2)
- UGP2 (UDP-glucose pyrophosphorylase 2)
- TPM1 (tropomyosin 1)
- GPR171 (G protein-coupled receptor 171)
- MRPL1 (mitochondrial ribosomal protein L1)
- HACD1 (3-hydroxyacyl-CoA dehydratase 1)
- RIPK2 (receptor interacting serine/threonine kinase 2)
- NAPSA (napsin A aspartic peptidase)
- ZNF831 (zinc finger protein 831)
- SC5D (sterol-C5-desaturase)
- PTGER4 (prostaglandin E receptor 4)
- DAPK2 (death associated protein kinase 2)
- CACNA2D2 (calcium voltage-gated channel auxiliary subunit alpha2delta 2)
- EEF1A2 (eukaryotic translation elongation factor 1 alpha 2)
- CD247 (CD247 molecule)
- HBA1 (hemoglobin subunit alpha 1)
- KHK (ketohexokinase)
- SOCS1 (suppressor of cytokine signaling 1)
- FXYD2 (FXYD domain containing ion transport regulator 2)
- ALDH8A1 (aldehyde dehydrogenase 8 family member A1)
- CUBN (cubilin)
- CTLA4 (cytotoxic T-lymphocyte associated protein 4)
- RAB11FIP3 (RAB11 family interacting protein 3)
- CSTB (cystatin B)
- RPL17 (ribosomal protein L17)
- SFMBT1 (Scm like with four mbt domains 1)
- RASGRP1 (RAS guanyl releasing protein 1)
- PYGM (glycogen phosphorylase, muscle associated)
- TCAP (titin-cap)
- ERP27 (endoplasmic reticulum protein 27)
- SLC25A4 (solute carrier family 25 member 4)
